Organism: Caenorhabditis elegans
Source: WormEnrichr library Phenotypes WormBase 2018
Set type: genes associated with a phenotype

Genes (12):
- acs-3 (Long-chain-fatty-acid--CoA ligase)
- bus-1 (Acyltransferase)
- bus-10 (uncharacterized protein)
- bus-15
- bus-17 (Hexosyltransferase)
- bus-2 (Hexosyltransferase)
- bus-4 (N-acetylgalactosaminide beta-1,3-galactosyltransferase)
- bus-5 (dTDP-D-glucose 4,6-dehydratase)
- bus-6 (Phosphatidylinositol-4,5-bisphosphate 4-phosphatase)
- bus-8
- bus-8A (Ovule protein)
- srf-2 (Glycosyltransferase family 92 protein F59C6.8)

Set: pathogen adherence defect WBPhenotype:0001416
